leukodystrophy and cerebellar atrophy
Saccharomyces cerevisiae S288C, Alliance of Genome Resources disease annotations

A leukodystrophy characterized by neurodevelopmental defects, leukodystrophy, and cerebellar atrophy that has material basis in homozygous or compound heterozygous mutation in the LSM7 gene on chromosome 19p13.

Identifier: DOID:0070800
Synonyms: LDCA
Parent terms: is a autosomal recessive disease; is a leukodystrophy; is a cerebellar disease; is a Neurodevelopmental Disorders
Evidence codes: IEA electronic annotation

Associated genes (1):
- LSM7 (Sm-like protein LSM7): implicated via orthology, IEA based on LSM7 (Hsa)
